Pathway: Reelin signaling pathway
Species: Rattus norvegicus
Database: Rat Genome Database Pathway Ontology annotations
Description: The reelin signaling pathway regulates neuronal positioning and may also play a role in synaptic plasticity. The reelin gene appears to be downregulated in schizophrenic brains but the link between the reelin pathway and the disease remains to be established.
Identifier: PW:0000388
Parent terms: is a signaling pathway pertinent to the brain and nervous system; is a glycoprotein signaling pathway
Child terms with annotated genes: altered Reelin signaling pathway (11)
Evidence codes: ISO sequence orthology; TAS traceable author statement

Genes annotated directly (15):
- Dab1 (DAB adaptor protein 1): TAS PMID:12670697; ISO from PID
- Fyn (FYN proto-oncogene, Src family tyrosine kinase): ISO from PID; ISO PMID:12778121
- Gria1 (glutamate ionotropic receptor AMPA type subunit 1): TAS PMID:18237558
- Grin2a (glutamate ionotropic receptor NMDA type subunit 2A): TAS PMID:18237558; ISO from PID
- Grin2b (glutamate ionotropic receptor NMDA type subunit 2B): TAS PMID:18237558; ISO from PID
- Itga3 (integrin subunit alpha 3): ISO PMID:15583703
- Itgb1 (integrin subunit beta 1): ISO from PID; ISO PMID:15583703
- Lrp8 (LDL receptor related protein 8): ISO from PID; ISO PMID:19846452
- Pafah1b1 (platelet-activating factor acetylhydrolase 1b, regulatory subunit 1): ISO from PID; ISO PMID:17330141
- Pafah1b2 (platelet-activating factor acetylhydrolase 1b, catalytic subunit 2): ISO PMID:17330141
- Pafah1b3 (platelet-activating factor acetylhydrolase 1b, catalytic subunit 3): ISO PMID:17330141
- Pik3r1 (phosphoinositide-3-kinase regulatory subunit 1): ISO from PID; ISO PMID:17167084
- Reln (reelin): TAS PMID:12670697; ISO from PID
- Src (SRC proto-oncogene, non-receptor tyrosine kinase): ISO PMID:18237558
- Vldlr (very low density lipoprotein receptor): TAS PMID:12670697; ISO from PID

Genes annotated directly: ISO from PID (17):
Rapgef1, Pik3ca, Lrpap1, Rap1a, Cbl, Nck2, Crkl, Map1b, Gsk3b, Akt1, Mapt, Mapk8, Arhgef2, Map3k11, Cdk5, Map2k7, Cdk5r1
